Transcription factor: ZNF333 (zinc finger protein 333)
Species: Homo sapiens
Database: TransmiR v3, ChIP-seq

Level 1: binding at a predicted promoter (20):
- hsa-mir-4441
- hsa-mir-10401
- hsa-mir-624
- hsa-mir-3648-2
- hsa-mir-6859-2
- hsa-mir-3648-1
- hsa-mir-1302-10
- hsa-mir-4761
- hsa-mir-4793
- hsa-mir-6724-1
- hsa-mir-2467
- hsa-mir-10396a
- hsa-mir-6724-3
- hsa-mir-7-3
- hsa-mir-153-1
- hsa-mir-12136
- hsa-mir-4440
- hsa-mir-1302-3
- hsa-mir-4485
- hsa-mir-486-1

Level 2: binding at a promoter supported by high-throughput data (12):
hsa-mir-1253, hsa-mir-3121, hsa-mir-3680-1, hsa-mir-4503, hsa-mir-4707, hsa-mir-4774, hsa-mir-5000, hsa-mir-5001, hsa-mir-5089, hsa-mir-6512, hsa-mir-6859-3, hsa-mir-877
